Short stature due to isolated growth hormone deficiency with X-linked hypogammaglobulinemia
Homo sapiens, Orphanet rare diseases and associated genes

Identifier: ORPHA:632
Parent terms: is a Isolated growth hormone deficiency type III; is a Syndromic agammaglobulinemia

Associated genes (2):
- BTK (Bruton tyrosine kinase): disease-causing germline mutation(s), PMID:8013627 PMID:9554752 PMID:22139958
- ELF4 (E74 like ETS transcription factor 4): disease-causing germline mutation(s), PMID:18180883
